Organism: Homo sapiens
Source: Probes & Drugs

Targets (4):
- AKT3 (AKT serine/threonine kinase 3): inhibitor; biochemical pActivity 5.68
- GSK3B (glycogen synthase kinase 3 beta): biochemical pActivity 7.3
- COX5A (cytochrome c oxidase subunit 5A): inhibitor; biochemical pActivity 5.81
- MAPKAPK2 (MAPK activated protein kinase 2): inhibitor; biochemical pActivity 5.74

Compound: GW827102X
